Organism: Macaca mulatta
Source: Gene Ontology annotations
Aspect: molecular function
Evidence codes: IEA electronic annotation

Genes annotated directly (1):
- TACR3: enables, IEA

GO term: neuromedin K receptor activity
Combining with neuromedin K, the peptide Asp-Met-His-Asp-Phe-Phe-Val-Gly-Leu-Met to initiate a change in cell activity.
Identifier: GO:0016498
Synonyms: neurokinin B receptor activity
Parent terms: is a tachykinin receptor activity
